Voltage-gated sodium channel subunits (NAV)
Drosophila melanogaster, FlyBase gene groups

Identifier: FBgg0000595
Parent terms: subgroup of Voltage-gated ion channel subunits (VGIC); subgroup of Sodium channel subunits (NAC)
Child terms with annotated genes: Voltage-gated sodium channel beta subunits (NAV-B) (5); Voltage-gated sodium channel alpha subunits (NAV-A) (1)

Voltage-gated sodium channel beta subunits (NAV-B) (5):
- Teh3 (tipE homolog 3)
- tipE (temperature-induced paralytic E)
- Teh2 (tipE homolog 2)
- Teh4 (tipE homolog 4)
- Teh1 (tipE homolog 1)

Voltage-gated sodium channel alpha subunits (NAV-A) (1):
para
